Nestor-Guillermo progeria syndrome
Rattus norvegicus, Alliance of Genome Resources disease annotations

A progeroid syndrome that is characterized by lipoatrophy, osteoporosis, and very severe osteolysis. Patients have no cardiovascular impairment, diabetes mellitus, or hypertriglyceridemia, but suffer profound skeletal abnormalities that affect their quality of life and that has material basis in homozygous mutation in the BANF1 gene on chromosome 11q13. Onset is after 2 years of age.

Identifier: DOID:0081334
Synonyms: NGPS; PROGERIA SYNDROME, CHILDHOOD-ONSET, WITH OSTEOLYSIS; PSCOO
Parent terms: is a autosomal recessive disease; is a progeroid syndrome; is a Progeria Syndrome, Childhood-Onset; is a Osteolysis
Evidence codes: IEA electronic annotation

Associated genes (1):
- Banf1 (barrier to autointegration nuclear assembly factor 1): implicated via orthology, IEA based on BANF1 (Hsa), baf (Dme), baf-1 (Cel)
